coenzyme A metabolic process
Nakaseomyces glabratus CBS 138, Gene Ontology annotations

The chemical reactions and pathways involving coenzyme A, 3'-phosphoadenosine-(5')diphospho(4')pantatheine, an acyl carrier in many acylation and acyl-transfer reactions in which the intermediate is a thiol ester.

Identifier: GO:0015936
Synonyms: CoA metabolism; coenzyme A metabolism
Parent terms: is a nucleoside phosphate metabolic process; is a sulfur compound metabolic process; is a purine-containing compound metabolic process
Child terms with annotated genes: coenzyme A biosynthetic process (1)
Aspect: biological process
Evidence codes: IEA electronic annotation

Genes annotated directly (1):
- HMG1 (hydroxymethylglutaryl-CoA reductase (NADPH) HMG1): acts upstream of or within, IEA

Further genes annotated to more specific terms (1):
- CAGL0M06721g
